Tnfrsf11a
Mus musculus, miEAA, miRTarBase mature

microRNAs (8):
- mmu-miR-329-3p
- mmu-miR-362-3p
- mmu-miR-466f-3p
- mmu-miR-466g
- mmu-miR-466i-3p
- mmu-miR-466m-3p
- mmu-miR-466o-3p
- mmu-miR-705
